positive regulation of mitochondrial membrane potential
Gallus gallus, Gene Ontology annotations

Any process that activates or increases the frequency, rate or extent of establishment or extent of a mitochondrial membrane potential, the electric potential existing across any mitochondrial membrane arising from charges in the membrane itself and from the charges present in the media on either side of the membrane.

Identifier: GO:0010918
Synonyms: elevation of mitochondrial membrane potential
Parent terms: is a positive regulation of membrane potential; is a regulation of mitochondrial membrane potential
Aspect: biological process
Evidence codes: IEA electronic annotation

Genes annotated directly (1):
- MFN1 (mitofusin 1): involved in, IEA
